Transcription factor: ZNF608 (zinc finger protein 608)
Species: Homo sapiens
Database: ChEA3 tissue library, prostate
Content: genes co-expressed with the factor in samples of this tissue

Co-expressed genes (300):
AC073464.11, PDXDC2P, AF011889.5, PDPK2P, EIF4ENIF1, HMBOX1, PDXDC1, C20orf204, SLC71A3P, POLR1HASP, BMS1P2, CD99P1, PRICKLE2, SUZ12P1, ZNF154, PARGP1, CASP8AP2, CTD-2666L21.1, ARMH4, SDHAP1, MTURN, NFATC3, ZNF839P1, NCOR1P1, UBE2Q2P1,
RP11-419C5.2, OR2A9P, ZNF550, TRIOBP, ZCCHC12, ZNF518A, CCDC180, FDPSP7, CYP2G1P, SPDYE1, IDSP1, CLCP1, CAPN3, OR2A1, NBPF1, ANKRD6, KRTAP5-2, ENPP7P1, CR848007.2, AC090774.2, TPTEP1, ASXL3, RP11-157L3.6, ZRANB1, RP11-55J15.2,
ABCB1, BMS1P3, TBC1D26, SERTM2, RP11-295P9.13, GRIFIN, HAPSTR1, BMS1P7, SPDYE18, CLDN34, NR2E3, UHRF2P1, ZNF512, ZBTB32, RPL23AP51, RP11-407P15.1, RP13-210D15.9, KIZ, ARSLP1, RP11-697N18.3, UBXN8, BPIFB9P, SIGLEC6, TSSK1B, RP13-33H18.1,
ZNF337, NKAPP1, SLC6A21P, FGF10, FAM90A2P, CTD-2313N18.7, IL21, PFN1P3, DEFB109B, RP11-303G3.6, TMEM247, GPR79P, RP11-505K9.4, CTD-2285G11.1, LINC00674, ENPP7P4, PARP4P3, CSH2, UBE2Q2P2, HSFY2, RP11-96C23.11, RP11-536C10.20, RAB40AL, RP11-382B18.5, CICP4,
PRSS51, GS1-124K5.8, RP11-236F9.2, RP11-403P17.5, XX-FW81066F1.2, RP5-937E21.8, AC073135.8, CICP6, RP13-210D15.4, WFIKKN2, PKD1L3, ALPI, OR5AH1P, RP11-433C9.3, AC025263.3, RP11-212P7.1, REG3A, GLUD1P6, MGAM2, RP11-15B24.3, CSH1, RP11-605P22.1, AC055876.1, PPP1R2P1, RP1-172N19.1,
RP11-1221G12.2, RP4-809F18.1, HCG27, OR2A42, AC004381.8, RP11-506K19.1, GOLGA8O, DCP1A, SAA2-SAA4, R3HDM2, RP11-192I24.1, DEFB109A, RP11-141C7.5, TRGV5, RP11-402G3.5, SIGLEC22P, IGKJ2, DEFB131A, CCDC150P1, LDC1P, AC007228.8, RP11-1277A3.2, SEPTIN7P6, RP4-777O23.3, RBMY2BP,
RP11-586K12.13, FAM90A24, TRGV1, AC005779.2, EEF1DP7, OR9K1P, RP11-536C10.12, RP4-614O4.11, BMS1P21, RP11-727A23.8, RP11-403I13.4, AC073464.7, RP13-228J13.10, CYP4F24P, RP11-252A24.2, PGA5, CSPG4P5, AC027682.1, TAF1, RP11-481L19.3, CTD-2649C14.1, RP11-193F5.4, BBOF1, RP11-100G15.10, GS1-600G8.4,
DRICH1, DEFB109D, GOLGA8M, RP11-474N8.9, SYNM, OR6E1P, RP11-477J21.2, CTXND1, CTD-2547E10.6, ENPP7P7, CLEC19A, MRPL42P4, RP11-343C2.7, AC093063.2, RP11-885B4.2, PPP2R2D, OR7E101P, RP11-119D9.4, AP005242.1, GS1-259H13.13, EEF1DP2, OR5BT1P, OR8T1P, RP11-342A23.1, FAM74A3,
FAM238A, ANKFN1, TAOK1, ANKRD62P1, AC016582.2, RP11-141C7.2, RP11-632K20.2, CHST4, RPL13P6, RP11-23J9.7, ANTXRLP1, GBGT1, INHCAP, MRAP, CYP4A26P, RP11-844P9.2, AP002884.2, TCAF2P1, CLEC20A, ADAM20P1, TCP10L, OR5BK1P, IGKJ1, MALRD1, ZNF705A,
AL365273.1, SERGEF, AC010642.2, ADGRG3, LRRC37BP1, ACVR2A, LGALS17A, KLF17P2, BCRP7, RP1-37E16.12, CTB-161M19.2, TPTE2P5, AMZ1, C5orf67, CDX1, RP11-23J9.6, CTC-295J13.3, MRPL35P3, UBE2Q2P11, ESRRAP2, IDI2, ENDOU, PPP1R2P4, RP11-597A11.4, RP11-123K3.4,
C3orf85, ATXN3L, MOXD2P, RP11-741G21.1, RRN3P2, CCDC33, GOLGA2P2Y, ENPP7P3, RP11-726G1.1, RP11-182J1.14, OR5E1P, ACKR5, RP11-330M2.4, RP11-98L5.5, RP11-508N22.9, AC023908.1, SMIM2, ZNF345, RP11-77K12.5, LILRA4, AC114737.3, RP11-100G15.12, RP11-274B21.13, SUGT1, RP11-166N6.3,
RP11-73B2.6, CCPG1, PTP4A1P6, ANKRD18CP, TP53TG3D, RP11-215A19.2, RP11-346J10.2, KIF27, IFITM4P, PGBD4P3, BAALC, RAB28P5, RP11-64D22.5, AC000095.12, RP11-69H7.2, ZNF718, RP11-795F19.5, ZFP92, UBE2L4, RP11-113C12.4, CYP4F25P, RPL23AP11, RP11-392E22.5, CTD-2207L17.1, ZFP90
